microRNA set: regulation of respiratory gaseous exchange by nervous system process (GO:0002087)
Species: Mus musculus
Database: miEAA, GO Annotations indirect mature

microRNAs (43):
mmu-miR-26a-5p, mmu-miR-324-3p, mmu-miR-7b-5p, mmu-miR-223-3p, mmu-miR-298-5p, mmu-miR-709, mmu-miR-136-5p, mmu-miR-297a-5p, mmu-miR-362-3p, mmu-miR-495-3p, mmu-miR-362-5p, mmu-miR-132-3p, mmu-miR-10b-5p, mmu-miR-1199-5p, mmu-miR-1192, mmu-miR-876-5p, mmu-miR-669f-3p, mmu-miR-3089-5p, mmu-miR-9-5p, mmu-miR-149-5p, mmu-miR-598-3p, mmu-miR-24-3p, mmu-miR-188-3p, mmu-miR-181a-5p, mmu-miR-466l-3p,
mmu-miR-2183, mmu-miR-10a-5p, mmu-miR-568, mmu-miR-1195, mmu-miR-5135, mmu-miR-22-3p, mmu-miR-124-3p, mmu-miR-30e-5p, mmu-miR-340-5p, mmu-miR-743b-3p, mmu-miR-706, mmu-miR-743a-3p, mmu-miR-712-5p, mmu-miR-339-5p, mmu-miR-425-5p, mmu-miR-541-5p, mmu-miR-329-3p, mmu-miR-3057-3p
